# Bone remodeling

Organism: Homo sapiens
Source: Enrichr library BioPlanet 2019
Set type: genes taking part in a curated pathway
Resource: https://tripod.nih.gov/bioplanet/

Genes (18):
TNFRSF11A, CHUK, IFNAR1, IFNAR2, EIF2AK2, FOS, TRAF6, MAPK8, FOSL2, NFKB1, RELA, TNFSF11, IKBKG, IKBKB, FOSL1, IFNB1, IRF9, NFKBIA
